Organism: Homo sapiens
Source: Enrichr library Jensen TISSUES
Set type: genes or proteins expressed in a tissue or cell type
Resource: http://tissues.jensenlab.org/

Genes (75):
- SERTAD4 (SERTA domain containing 4)
- FAM53A (family with sequence similarity 53 member A)
- UFD1 (ubiquitin recognition factor in ER associated degradation 1)
- SHH (sonic hedgehog signaling molecule)
- LRRN1 (leucine rich repeat neuronal 1)
- HOXB1 (homeobox B1)
- BMP4 (bone morphogenetic protein 4)
- HOXB3 (homeobox B3)
- EDN1 (endothelin 1)
- FOXN3 (forkhead box N3)
- TMEM87B (transmembrane protein 87B)
- DLX2 (distal-less homeobox 2)
- EDNRA (endothelin receptor type A)
- SIX5 (SIX homeobox 5)
- HAND2 (heart and neural crest derivatives expressed 2)
- NKX2-6 (NK2 homeobox 6)
- PLCB4 (phospholipase C beta 4)
- HMX3 (H6 family homeobox 3)
- HOXB2 (homeobox B2)
- PITX2 (paired like homeodomain 2)
- NSUN3 (NOP2/Sun RNA methyltransferase 3)
- CRABP1 (cellular retinoic acid binding protein 1)
- DLX1 (distal-less homeobox 1)
- FGF3 (fibroblast growth factor 3)
- FGF10 (fibroblast growth factor 10)
- MYOD1 (myogenic differentiation 1)
- LNPK (lunapark, ER junction formation factor)
- ALDH1A2 (aldehyde dehydrogenase 1 family member A2)
- TCF21 (transcription factor 21)
- PAX3 (paired box 3)
- DGCR6L (DiGeorge syndrome critical region gene 6 like)
- SOX9 (SRY-box transcription factor 9)
- HOXB4 (homeobox B4)
- DGCR6 (DiGeorge syndrome critical region gene 6)
- YPEL1 (yippee like 1)
- BARX1 (BARX homeobox 1)
- NKX3-2 (NK3 homeobox 2)
- NSUN6 (NOP2/Sun RNA methyltransferase 6)
- CFC1 (cryptic, EGF-CFC family member 1)
- ALX4 (ALX homeobox 4)
- GCM2 (GCM transcription factor 2)
- NKX2-8 (NK2 homeobox 8)
- CFC1B (cryptic, EGF-CFC family member 1B)
- ALX3 (ALX homeobox 3)
- LBX1 (ladybird homeobox 1)
- XXYLT1 (xyloside xylosyltransferase 1)
- LRRN2 (leucine rich repeat neuronal 2)
- ZNHIT2 (zinc finger HIT-type containing 2)
- TLX1 (T cell leukemia homeobox 1)
- NKX2-3 (NK2 homeobox 3)
- EYA1 (EYA transcriptional coactivator and phosphatase 1)
- DLX3 (distal-less homeobox 3)
- GBX2 (gastrulation brain homeobox 2)
- MSX1 (msh homeobox 1)
- OTX2 (orthodenticle homeobox 2)
- SHOX (SHOX homeobox)
- EGR2 (early growth response 2)
- DLX6 (distal-less homeobox 6)
- DLX4 (distal-less homeobox 4)
- SATB2 (SATB homeobox 2)
- SIX1 (SIX homeobox 1)
- SOX10 (SRY-box transcription factor 10)
- HOXA3 (homeobox A3)
- HAND1 (heart and neural crest derivatives expressed 1)
- CCDC117 (coiled-coil domain containing 117)
- DLX5 (distal-less homeobox 5)
- MYF5 (myogenic factor 5)
- FGF8 (fibroblast growth factor 8)
- WNT1 (Wnt family member 1)
- MSX2 (msh homeobox 2)
- PAX1 (paired box 1)
- TBX1 (T-box transcription factor 1)
- FOXI2 (forkhead box I2)
- CIBAR1 (CBY1 interacting BAR domain containing 1)
- HOXA2 (homeobox A2)

Gene list: Branchial_arch
